Pathway: Complex IV assembly
Species: Rattus norvegicus
Database: Reactome, Enrichment Map gene sets
Identifier: R-RNO-9864848.1
Note: members projected from human orthologs

Genes (25):
- Coa3 (cytochrome C oxidase assembly factor 3)
- Coq10a (coenzyme Q10A)
- Coq10b (coenzyme Q10B)
- Cox11 (cytochrome c oxidase copper chaperone COX11)
- Cox14 (cytochrome c oxidase assembly factor COX14)
- Cox15 (cytochrome c oxidase assembly factor COX15)
- Cox16 (cytochrome c oxidase assembly factor COX16)
- Cox18 (cytochrome c oxidase assembly factor COX18)
- Cox20 (cytochrome c oxidase assembly factor COX20)
- Cox4i1 (cytochrome c oxidase subunit 4i1)
- Cox4i2 (cytochrome c oxidase subunit 4i2)
- Cox5a (cytochrome c oxidase subunit 5A)
- Cox6c (cytochrome c oxidase subunit 6C)
- Cox7b (cytochrome c oxidase subunit 7B)
- Cox7c (cytochrome c oxidase subunit 7C)
- Cox8a (cytochrome c oxidase subunit 8A)
- Cox8c (cytochrome c oxidase subunit 8C)
- mt-Co1 (cytochrome c oxidase I, mitochondrial)
- mt-Co2 (cytochrome c oxidase II, mitochondrial)
- Sco1 (synthesis of cytochrome C oxidase 1)
- Sco2 (synthesis of cytochrome C oxidase 2)
- Smim20 (small integral membrane protein 20)
- Surf1 (SURF1, cytochrome c oxidase assembly factor)
- Timm21 (translocase of inner mitochondrial membrane 21)
- Tmem177 (transmembrane protein 177)
